Relations of Homo sapiens MYPOP in curated interaction databases, through Pathway Commons

MYPOP interacts with AKAP8L (IntAct/BioGRID) [PMID 32296183]; BAG4 (IntAct/BioGRID) [PMID 32296183]; BBC3 (IntAct/BioGRID) [PMID 32296183]; BLOC1S1 (BioGRID) [PMID 33961781]; BLOC1S2 (BioGRID) [PMID 33961781]; BORCS5 (BioGRID) [PMID 33961781]; BORCS6 (BioGRID) [PMID 33961781]; BORCS7 (BioGRID) [PMID 33961781]; CARD10 (IntAct/BioGRID) [PMID 32296183]; CHIC2 (IntAct/BioGRID) [PMID 32296183]; CIB4 (IntAct/BioGRID) [PMID 32296183]; CYSRT1 (IntAct/BioGRID) [PMID 32296183]; FHL3 (IntAct/BioGRID) [PMID 32296183]; H4C1 (BioGRID) [PMID 30804502]; H4C11 (BioGRID) [PMID 30804502]; H4C12 (BioGRID) [PMID 30804502]; H4C13 (BioGRID) [PMID 30804502]; H4C14 (BioGRID) [PMID 30804502]; H4C15 (BioGRID) [PMID 30804502]; H4C16 (BioGRID) [PMID 30804502]; H4C2 (BioGRID) [PMID 30804502]; H4C3 (BioGRID) [PMID 30804502]; H4C4 (BioGRID) [PMID 30804502]; H4C5 (BioGRID) [PMID 30804502]; H4C6 (BioGRID) [PMID 30804502].
MYPOP interacts with H4C8 (BioGRID) [PMID 30804502]; H4C9 (BioGRID) [PMID 30804502]; HNRNPH1 (IntAct/BioGRID) [PMID 32296183]; HNRNPK (IntAct/BioGRID) [PMID 32296183]; HOXA1 (IntAct/BioGRID) [PMID 32296183]; JUN (BioGRID) [PMID 33961781]; KHDRBS3 (IntAct/BioGRID) [PMID 32296183]; KIFAP3 (IntAct/BioGRID) [PMID 32296183]; KRT40 (IntAct/BioGRID) [PMID 32296183]; KRTAP1-3 (IntAct/BioGRID) [PMID 32296183]; KRTAP10-7 (IntAct/BioGRID) [PMID 32296183]; KRTAP10-8 (IntAct/BioGRID) [PMID 32296183]; KRTAP10-9 (IntAct/BioGRID) [PMID 32296183]; KRTAP12-2 (IntAct/BioGRID) [PMID 32296183]; KRTAP19-5 (IntAct/BioGRID) [PMID 32296183]; KRTAP19-6 (IntAct/BioGRID) [PMID 32296183]; KRTAP3-1 (IntAct/BioGRID) [PMID 32296183]; KRTAP5-6 (IntAct/BioGRID) [PMID 32296183]; KXD1 (BioGRID) [PMID 33961781]; MDFI (IntAct/BioGRID) [PMID 32296183]; MTUS2 (IntAct/BioGRID) [PMID 32296183]; NBPF19 (BioGRID) [PMID 32296183]; NCK2 (IntAct/BioGRID) [PMID 32296183]; NECAB2 (IntAct/BioGRID) [PMID 32296183]; NOTCH2NLA (BioGRID) [PMID 32296183].
MYPOP interacts with NOTCH2NLC (IntAct) [PMID 32296183]; PFN1 (HPRD) [PMID 15615774]; PFN2 (HPRD) [PMID 15615774]; POU5F1 (BioGRID) [PMID 26687479]; PRDM14 (IntAct/BioGRID) [PMID 32296183]; PRR3 (IntAct/BioGRID) [PMID 32296183]; RBM3 (IntAct/BioGRID) [PMID 32296183]; RBMX (IntAct/BioGRID) [PMID 32296183]; RBMY1A1 (IntAct/BioGRID) [PMID 32296183]; RBPMS2 (IntAct/BioGRID) [PMID 32296183]; SAT1 (IntAct/BioGRID) [PMID 32296183]; SNAPIN (BioGRID) [PMID 33961781]; SYNCRIP (IntAct/BioGRID) [PMID 32296183]; TBC1D23 (BioGRID) [PMID 33961781]; TGM1 (IntAct/BioGRID) [PMID 32296183]; TNS2 (IntAct/BioGRID) [PMID 32296183]; TRA2B (IntAct/BioGRID) [PMID 32296183].